Gene set: centrosome (GO:0005813)
Organism: Danio rerio
Source: FishEnrichr library GO Cellular Component 2018
Set type: genes annotated to a Gene Ontology cellular component

Genes (139):
- dclre1b (DNA cross-link repair 1B)
- cep85 (centrosomal protein 85)
- si:ch1073-266p11
- cep44 (centrosomal protein 44)
- ift54 (intraflagellar transport 54)
- dctn2 (dynactin subunit 2)
- cfap263 (cilia and flagella associated protein 263)
- nek11 (NIMA-related kinase 11)
- h2ax (H2A.X variant histone)
- dtl (denticleless E3 ubiquitin protein ligase adapter)
- rab11fip4a (RAB11 family interacting protein 4 (class II) a)
- cdc14b (cell division cycle 14B)
- tubg1 (tubulin, gamma 1)
- hspb11 (heat shock protein, alpha-crystallin-related, b11)
- tcp10 (t-complex protein 10)
- nedd1 (NEDD1 gamma-tubulin ring complex targeting factor)
- rilpl2 (Rab interacting lysosomal protein-like 2)
- si:ch211-255p10
- cetn4 (centrin 4)
- apc (APC regulator of WNT signaling pathway)
- kat2b (lysine acetyltransferase 2B)
- ppp1r42 (protein phosphatase 1, regulatory subunit 42)
- bicdl1 (BICD family like cargo adaptor 1)
- cspp1b (centrosome and spindle pole associated protein 1b)
- ccdc61 (coiled-coil domain containing 61)
- ccnb3 (cyclin B3)
- pcm1 (pericentriolar material 1)
- si:dkey-15d12
- map9 (microtubule-associated protein 9)
- kat2a (lysine acetyltransferase 2A)
- ofd1 (OFD1 centriole and centriolar satellite protein)
- bbs1 (Bardet-Biedl syndrome 1)
- cetn3 (centrin 3)
- haus1 (HAUS augmin like complex subunit 1)
- ccne1 (cyclin E1)
- cep290 (centrosomal protein 290)
- mzt2b (mitotic spindle organizing protein 2B)
- nde1 (nudE neurodevelopment protein 1)
- tbc1d31 (TBC1 domain family, member 31)
- hook1 (hook microtubule tethering protein 1)
- nek8 (NIMA-related kinase 8)
- sdccag8 (SHH signaling and ciliogenesis regulator sdccag8)
- rab11fip4b (RAB11 family interacting protein 4 (class II) b)
- plekha7a (pleckstrin homology domain containing A7a)
- cep57l1 (centrosomal protein 57, like 1)
- arhgef10 (Rho guanine nucleotide exchange factor 10)
- ippk (inositol-pentakisphosphate 2-kinase)
- ccne2 (cyclin E2)
- ranbp3a (RAN binding protein 3a)
- dync1li1 (dynein, cytoplasmic 1, light intermediate chain 1)
- ssx2ipa (synovial sarcoma, X breakpoint 2 interacting protein a)
- ckap5 (cytoskeleton associated protein 5)
- sirt2 (sirtuin 2 (silent mating type information regulation 2, homolog) 2 (S. cerevisiae))
- aurka (aurora kinase A)
- ccsapb (centriole, cilia and spindle associated protein b)
- tubgcp2 (tubulin gamma complex component 2)
- si:ch211-153a8
- unc119a1 (unc-119 lipid binding chaperone a1)
- brsk2b (BR serine/threonine kinase 2b)
- ift81 (intraflagellar transport 81 homolog)
- usp20 (ubiquitin specific peptidase 20)
- si:ch1073-55a19
- ndel1a (nudE neurodevelopment protein 1-like 1a)
- si:ch1073-365p7
- ppp2r3c (protein phosphatase 2, regulatory subunit B'', gamma)
- cep89 (centrosomal protein 89)
- si:dkey-16p21
- ndel1b (nudE neurodevelopment protein 1-like 1b)
- arl3b (ARF like GTPase 3b)
- nin (ninein (GSK3B interacting protein))
- ift20 (intraflagellar transport 20 homolog (Chlamydomonas))
- ccdc77 (coiled-coil domain containing 77)
- espl1 (extra spindle pole bodies like 1, separase)
- b9d2 (B9 domain containing 2)
- cep152 (centrosomal protein 152)
- usp33 (ubiquitin specific peptidase 33)
- ccnb2 (cyclin B2)
- npm1b (nucleophosmin 1b)
- tapt1b (transmembrane anterior posterior transformation 1b)
- ccdc88c (coiled-coil and HOOK domain protein 88C)
- als2a (alsin Rho guanine nucleotide exchange factor ALS2 a)
- ubr4 (ubiquitin protein ligase E3 component n-recognin 4)
- wrn (WRN RecQ like helicase)
- ccnb1 (cyclin B1)
- ift74 (intraflagellar transport 74)
- cep131 (centrosomal protein 131)
- b9d1 (B9 domain containing 1)
- hepacam2 (HEPACAM family member 2)
- atp6v0d1 (ATPase H+ transporting V0 subunit d1)
- kif2a (kinesin family member 2a)
- ift38 (intraflagellar transport 38)
- cep78 (centrosomal protein 78)
- ccdc88aa (coiled-coil and HOOK domain protein 88a)
- tubgcp4 (tubulin gamma complex component 4)
- ranbp1 (RAN binding protein 1)
- rab11fip3 (RAB11 family interacting protein 3 (class II))
- npm1a (nucleophosmin 1a)
- cep85l (centrosomal protein 85L)
- cdc14ab (cell division cycle 14Ab)
- si:ch211-217i17
- klhl22 (kelch like family member 22)
- snx10a (sorting nexin 10a)
- rilpl1 (Rab interacting lysosomal protein-like 1)
- ccnf (cyclin F)
- ranbp3b (RAN binding protein 3b)
- nek1 (NIMA-related kinase 1)
- tubgcp5 (tubulin gamma complex component 5)
- si:ch211-285c6
- brsk2a (BR serine/threonine kinase 2a)
- tubgcp3 (tubulin gamma complex component 3)
- zmynd10 (zinc finger, MYND-type containing 10)
- dync1li2 (dynein, cytoplasmic 1, light intermediate chain 2)
- mastl (microtubule associated serine/threonine kinase-like)
- ift80 (intraflagellar transport 80 homolog (Chlamydomonas))
- irag2 (inositol 1,4,5-triphosphate receptor associated 2)
- kif2c (kinesin family member 2C)
- cdc14aa (cell division cycle 14Aa)
- aurkb (aurora kinase B)
- rtraf (RNA transcription, translation and transport factor)
- cep72 (centrosomal protein 72)
- brca2 (BRCA2 DNA repair associated)
- cfap96 (cilia and flagella associated protein 96)
- lrrcc1 (leucine rich repeat and coiled-coil centrosomal protein 1)
- ccdc88b (coiled-coil and HOOK domain protein 88B)
- ccdc28b (coiled-coil domain containing 28B)
- hook2 (hook microtubule tethering protein 2)
- kiz (kizuna centrosomal protein)
- saxo6 (stabilizer of axonemal microtubules 6)
- cpap (centrosome assembly and centriole elongation protein)
- cep63 (centrosomal protein 63)
- unc119b (unc-119 lipid binding chaperone B)
- sass6 (SAS-6 centriolar assembly protein)
- cetn2 (centrin 2)
- ift57 (intraflagellar transport 57 homolog (Chlamydomonas))
- bccip (BRCA2 and CDKN1A interacting protein)
- efcab11 (EF-hand calcium binding domain 11)
- nup50 (nucleoporin 50)
- stil (STIL centriolar assembly protein)
- ift46 (intraflagellar transport 46 homolog (Chlamydomonas))
